Organism: Mus musculus
Source: TFLink, small- and large-scale evidence (part 1 of 4)

Targets (14146):
1110004F10Rik 1500011B03Rik 1700001O22Rik 1700003H04Rik 1700010I14Rik 1700012B07Rik 1700018F24Rik 1700020L13Rik 1700025B11Rik 1700028K03Rik 1700056E22Rik 1700064H15Rik 1700113H08Rik 1810010H24Rik 1810024B03Rik 1810049J17Rik 1810062G17Rik 2010109A12Rik 2200002D01Rik 2210016L21Rik 2210017I01Rik 2210418O10Rik 2310002L09Rik 2310009B15Rik 2310022A10Rik
2310033P09Rik 2310034G01Rik 2310057M21Rik 2410002F23Rik 2510039O18Rik 2610008E11Rik 2610021A01Rik 2610318N02Rik 2700049A03Rik 2810021J22Rik 2810408A11Rik 3100002H09Rik 3110001I22Rik 3110070M22Rik 3300002I08Rik 4833439L19Rik 4921504E06Rik 4921524L21Rik 4921528I07Rik 4930404H24Rik 4930407I10Rik 4930447C04Rik 4930503L19Rik 4930507D05Rik 4930516K23Rik
4930519G04Rik 4930519P11Rik 4930522L14Rik 4930523C07Rik 4930524J08Rik 4930544D05Rik 4930550C14Rik 4930553M12Rik 4930558K02Rik 4930564D02Rik 4931422A03Rik 4931429L15Rik 4932414N04Rik 4933402J07Rik 4933406P04Rik 4933407L21Rik 4933409G03Rik 4933415A04Rik 4933424G06Rik 4933427D14Rik 4933428M09Rik 4933430I17Rik 5730522E02Rik 5930422O12Rik 6030452D12Rik
6430548M08Rik 6430550D23Rik 8030441M13Rik 8030474K03Rik 9130008F23Rik 9130213A22Rik 9130230L23Rik 9430015G10Rik 9430069I07Rik 9530068E07Rik 9930022D16Rik A130057D12Rik A330017A19Rik A430033K04Rik A530064D06Rik A630001G21Rik A630010A05Rik A630076J17Rik A730015C16Rik A730049H05Rik A730061H03Rik A730071L15Rik A830005F24Rik A930002H24Rik A930003A15Rik
A930004D18Rik A930033H14Rik AA474408 AA986860 Aaas Aacs Aadacl2 Aadacl4 AAdacl4fm3 Aagab Aak1 Aamdc Aamp Aanat Aar2 Aard Aars1 Aars2 Aarsd1 Aasdh Aasdhppt Aatf Aatk AB124611 Abat
Abca1 Abca15 Abca16 Abca17 Abca3 Abca4 Abca5 Abca6 Abca7 Abca8a Abca8b Abcb10 Abcb1a Abcb1b Abcb4 Abcb6 Abcb7 Abcb8 Abcb9 Abcc1 Abcc10 Abcc2 Abcc3 Abcc5 Abcd1
Abcd2 Abcd3 Abcd4 Abce1 Abcf2 Abcf3 Abcg1 Abcg2 Abcg3 Abcg4 Abcg8 Abhd10 Abhd11 Abhd12 Abhd12b Abhd13 Abhd14a Abhd14b Abhd15 Abhd16a Abhd16b Abhd17a Abhd17b Abhd17c Abhd18
Abhd2 Abhd3 Abhd4 Abhd5 Abhd8 Abi1 Abi2 Abi3 Abi3bp Abitram Abl1 Abl2 Ablim1 Ablim2 Abr Abracl Abraxas1 Abraxas2 Abt1 Abtb1 Abtb2 Abtb3 Acaa1a Acaa2 Acaca
Acacb Acad10 Acad11 Acad12 Acad8 Acad9 Acadl Acadm Acads Acadsb Acadvl Acap2 Acap3 Acat1 Acat2 Acbd3 Acbd4 Acbd5 Acbd6 Acbd7 Accs Acd Acer2 Acer3 Ache
Acin1 Acly Aco1 Aco2 Acod1 Acot11 Acot12 Acot13 Acot2 Acot4 Acot6 Acot7 Acot8 Acot9 Acox1 Acox2 Acox3 Acoxl Acp1 Acp2 Acp3 Acp5 Acp6 Acrbp Acsf2
Acsf3 Acsl1 Acsl3 Acsl4 Acsl6 Acsm3 Acsm4 Acss1 Acss2 Actb Actbl2 Actg1 Actg2 Actl6a Actn1 Actn2 Actn3 Actn4 Actr10 Actr1a Actr1b Actr2 Actr3 Actr3b Actr5
Actr6 Actr8 Actrt3 Acvr1 Acvr1b Acvr1c Acvr2a Acvr2b Acvrl1 Acy1 Acyp1 Acyp2 Ada Adam10 Adam12 Adam15 Adam17 Adam19 Adam1a Adam1b Adam22 Adam23 Adam26a Adam28 Adam29
Adam32 Adam33 Adam34l Adam8 Adam9 Adamts1 Adamts10 Adamts13 Adamts17 Adamts20 Adamts3 Adamts4 Adamts6 Adamtsl2 Adamtsl3 Adamtsl5 Adap1 Adap2 Adar Adarb1 Adat1 Adat2 Adat3 Adck1 Adck2
Adck5 Adcy10 Adcy3 Adcy6 Adcy7 Adcy8 Adcy9 Add1 Add2 Add3 Adgb Adgra1 Adgra2 Adgra3 Adgrb1 Adgrb3 Adgre1 Adgre4 Adgre5 Adgrf1 Adgrf3 Adgrg1 Adgrg2 Adgrg3 Adgrl1
Adgrl2 Adgrl3 Adgrl4 Adgrv1 Adh5 Adh6b Adh7 Adhfe1 Adi1 Adipoq Adipor1 Adipor2 Adk Adm Adnp Adnp2 Ado Adora3 Adpgk Adprh Adprhl1 Adprm Adprs Adra1a Adra2b
Adrb1 Adrb2 Adrm1 Adsl Adss1 Adss2 Adtrp Aebp2 Aen Afdn Aff1 Aff4 Afg1l Afg2a Afg3l1 Afg3l2 Afmid Afp Aftph Aga Agap3 Agbl2 Agbl3 Agbl4 Agbl5
Agfg1 Agfg2 Aggf1 Agk Agl Agmat Agmo Ago1 Ago2 Ago3 Ago4 Agpat1 Agpat2 Agpat3 Agpat4 Agpat5 Agps Agr2 Agrn Agrp Agt Agtpbp1 Agtrap Agxt Ahctf1
Ahcy Ahcyl1 Ahcyl2 Ahdc1 Ahi1 Ahrr Ahsa1 Ahsa2 AI182371 AI854703 AI987944 Aicda Aida Aif1 Aifm1 Aifm2 Aifm3 Aig1 Aim2 Aimp1 Aimp2 Aip Airim Ajm1 Ajuba
AK157302 Ak2 Ak3 Ak5 Ak6 Ak7 Ak9 Akain1 Akap1 Akap10 Akap11 Akap12 Akap13 Akap17b Akap3 Akap6 Akap7 Akap8 Akap8l Akap9 Akip1 Akirin1 Akirin2 Akna Aknad1
Akr1a1 Akr1b1 Akr1b10 Akr1b7 Akr1c13 Akr1c14 Akr1c18 Akr1c19 Akr1c6 Akr1cl Akr1e1 Akr7a5 Akt1 Akt1s1 Akt2 Akt3 Aktip Alad Alas1 Albfm1 Alcam Aldh16a1 Aldh18a1 Aldh1a2 Aldh1a3
Aldh1a7 Aldh1b1 Aldh1l2 Aldh2 Aldh3a1 Aldh3a2 Aldh3b1 Aldh4a1 Aldh5a1 Aldh6a1 Aldh7a1 Aldh8a1 Aldh9a1 Aldoa Aldoart2 Aldoc Alg1 Alg10 Alg11 Alg12 Alg13 Alg14 Alg2 Alg3 Alg5
Alg6 Alg8 Alg9 Alk Alkbh1 Alkbh2 Alkbh3 Alkbh4 Alkbh5 Alkbh6 Alkbh7 Alkbh8 Alms1 Alox12e Alox5 Alox5ap Alox8 Aloxe3 Alpk1 Alpk2 Alpk3 Alpl Als2 Als2cl Alx1
Alyref Alyref2 Amacr Ambn Ambra1 Amd1 Amdhd1 Amdhd2 Amelx Amer1 Amfr Amigo1 Amigo3 Ammecr1 Ammecr1l Amn1 Amot Amotl1 Amotl2 Ampd2 Ampd3 Amph Amy1 Amy2a1 Amz1
Amz2 Anapc1 Anapc10 Anapc11 Anapc13 Anapc15 Anapc15-ps Anapc16 Anapc2 Anapc4 Anapc5 Anapc7 Ang Ang4 Angel1 Angel2 Angpt1 Angpt2 Angptl2 Angptl3 Angptl4 Ank Ank1 Ank2 Ank3
Ankdd1b Ankef1 Ankfy1 Ankhd1 Ankib1 Ankk1 Ankle1 Ankle2 Ankmy1 Ankmy2 Ankra2 Ankrd1 Ankrd10 Ankrd11 Ankrd12 Ankrd13a Ankrd13c Ankrd13d Ankrd16 Ankrd17 Ankrd2 Ankrd22 Ankrd23 Ankrd24 Ankrd26
Ankrd27 Ankrd28 Ankrd34a Ankrd35 Ankrd37 Ankrd39 Ankrd40 Ankrd42 Ankrd44 Ankrd45 Ankrd46 Ankrd48 Ankrd50 Ankrd52 Ankrd53 Ankrd54 Ankrd55 Ankrd6 Ankrd61 Anks1 Anks3 Anks6 Ankub1 Ankzf1 Anln
Ano10 Ano2 Ano3 Ano6 Ano7 Ano8 Anp32a Anp32b Anp32e Anpep Antkmt Antxr2 Anxa1 Anxa11 Anxa2 Anxa3 Anxa4 Anxa5 Anxa6 Anxa7 Aoah Aoc1 Aopep Aox1 Aox3
Aox4 Ap1ar Ap1b1 Ap1g1 Ap1g2 Ap1m1 Ap1m2 Ap1s1 Ap1s2 Ap1s3 Ap2a1 Ap2a2 Ap2b1 Ap2m1 Ap2s1 Ap3b1 Ap3d1 Ap3m1 Ap3m2 Ap3s1 Ap3s2 Ap4b1 Ap4e1 Ap4m1 Ap4s1
Ap5b1 Ap5m1 Ap5s1 Ap5z1 Apaf1 Apba1 Apba2 Apba3 Apbb1 Apbb1ip Apbb2 Apbb3 Apc Apc2 Apeh Apex1 Apex2 Aph1a Aph1b Aph1c Api5 Apip Aplf Aplnr Aplp2
Apmap Apoa2 Apoa5 Apob Apobec1 Apobec3 Apobec4 Apobr Apoe Apol7c Apol7e Apold1 Apoo Apool App Appbp2 Appl1 Appl2 Aprt Aptx Aqp11 Aqp2 Aqp3 Aqp7 Aqp8
Aqp9 Aqr Ar Araf Arap1 Arap2 Arap3 Arb2a Arc Arcn1 Arel1 Arf1 Arf2 Arf3 Arf4 Arf5 Arf6 Arfgap1 Arfgap2 Arfgap3 Arfgef1 Arfgef2 Arfgef3 Arfip1 Arfip2
Arfrp1 Arg1 Arg2 Arglu1 Arhgap1 Arhgap10 Arhgap11a Arhgap12 Arhgap15 Arhgap17 Arhgap18 Arhgap19 Arhgap20 Arhgap21 Arhgap22 Arhgap23 Arhgap24 Arhgap25 Arhgap26 Arhgap27 Arhgap28 Arhgap29 Arhgap30 Arhgap31 Arhgap32
Arhgap35 Arhgap39 Arhgap4 Arhgap45 Arhgap5 Arhgap6 Arhgap9 Arhgdia Arhgdib Arhgef1 Arhgef10 Arhgef10l Arhgef11 Arhgef12 Arhgef15 Arhgef16 Arhgef17 Arhgef19 Arhgef2 Arhgef25 Arhgef28 Arhgef3 Arhgef37 Arhgef38 Arhgef4
Arhgef40 Arhgef5 Arhgef6 Arhgef7 Arhgef9 Arid1a Arid1b Arid2 Arid3a Arid3b Arid4a Arid4b Arid5a Arid5b Arih1 Arih2 Ark2n Arl1 Arl10 Arl11 Arl13b Arl14 Arl14ep Arl14epl Arl15
Arl16 Arl2 Arl2bp Arl3 Arl4a Arl4c Arl4d Arl5a Arl5b Arl5c Arl6 Arl6ip1 Arl6ip4 Arl6ip5 Arl6ip6 Arl8a Arl8b Armc1 Armc10 Armc2 Armc5 Armc6 Armc7 Armc8 Armc9
Armcx1 Armcx2 Armcx3 Armcx4 Armcx5 Armcx6 Armh3 Armh4 Arnt Arpc1a Arpc1b Arpc2 Arpc3 Arpc4 Arpc5 Arpc5l Arpin Arpp19 Arpp21 Arrb1 Arrb2 Arrdc1 Arrdc2 Arrdc3 Arrdc4
Arsa Arsb Arsg Arsj Arsk Art1 Art2b Art3 Art5 Arv1 Arx Asah1 Asah2 Asap1 Asap2 Asb1 Asb10 Asb11 Asb12 Asb13 Asb14 Asb15 Asb16 Asb17 Asb18
Asb2 Asb3 Asb4 Asb6 Asb7 Asb8 Ascc1 Ascc2 Ascc3 Ascl1 Ascl2 Ascl4 Asf1a Asf1b Asgr2 Ash1l Ash2l Asic1 Asic3 Asic5 Asl Asns Asnsd1 Aspa Asph
Asphd2 Aspm Aspn Aspscr1 Asrgl1 Ass1 Aste1 Astl Astn1 Asxl1 Asxl2 Atad1 Atad2 Atad2b Atad3a Atad5 Atat1 Atcay Ate1 Atf1 Atf2 Atf3 Atf4 Atf5 Atf6
Atf6b Atf7 Atf7ip Atf7ip2 Atg10 Atg101 Atg12 Atg13 Atg14 Atg16l1 Atg16l2 Atg2a Atg2b Atg3 Atg4a Atg4b Atg4c Atg4d Atg5 Atg5lrt Atg7 Atg9a Atg9b Atic Atl1
Atl2 Atl3 Atm Atmin Atn1 Atosa Atosb Atox1 Atp10a Atp10d Atp11b Atp11c Atp13a1 Atp13a2 Atp13a3 Atp13a4 Atp1a1 Atp1a2 Atp1a3 Atp1b1 Atp1b2 Atp1b3 Atp23 Atp2a2 Atp2a3
Atp2b1 Atp2b4 Atp2c1 Atp2c2 Atp4a Atp4b Atp5f1a Atp5f1b Atp5f1c Atp5f1d Atp5f1e Atp5if1 Atp5mc1 Atp5mc2 Atp5mc3 Atp5me Atp5mf Atp5mg Atp5mj Atp5mk Atp5pb Atp5pd Atp5pf Atp5po Atp6ap1
Atp6ap1l Atp6ap2 Atp6v0a1 Atp6v0a2 Atp6v0a4 Atp6v0b Atp6v0c Atp6v0d1 Atp6v0d2 Atp6v0e Atp6v1a Atp6v1b2 Atp6v1c1 Atp6v1c2 Atp6v1d Atp6v1f Atp6v1g1 Atp6v1g2 Atp6v1h Atp7a Atp7b Atp8a1 Atp8a2 Atp8b2 Atp8b4
Atp8b5 Atp9b Atpaf1 Atpaf2 Atpsckmt Atr Atraid Atrip Atrn Atrnl1 Atrx Atxn1 Atxn1l Atxn2 Atxn2l Atxn3 Atxn7 Atxn7l1 Atxn7l2 Atxn7l3 Atxn7l3b AU015836 AU040320 AU041133 Auh
Aunip Aup1 Aurka Aurkaip1 Aurkb Auts2 Aven Avl9 Avpi1 AW146154 AW554918 Axdnd1 Axin1 Axin2 Axl AY074887 AY358078 Azi2 Azin1 B020011L13Rik B230217C12Rik B230307C23Rik B2m B3galnt1 B3galnt2
B3galt2 B3galt5 B3galt6 B3gat1 B3gat3 B3glct B3gnt2 B3gnt3 B3gnt4 B3gnt5 B3gnt6 B3gnt7 B3gnt9 B430218F22Rik B430305J03Rik B4galnt1 B4galnt3 B4galt1 B4galt3 B4galt4 B4galt5 B4galt6 B4galt7 B4gat1 B630019K06Rik
B930094E09Rik B9d1 B9d2 Babam1 Babam2 Bacc1 Bace1 Bach1 Bach2 Bad Bag1 Bag3 Bag4 Bag5 Bag6 Bahcc1 Bahd1 Baiap2 Baiap2l1 Baiap3 Bak1 Bambi Banf1 Bank1 Banp
Bap1 Bard1 Batf Batf2 Batf3 Bax Baz1a Baz1b Baz2a Baz2b BB014433 Bbc3 Bbip1 Bbof1 Bbox1 Bbs1 Bbs10 Bbs12 Bbs2 Bbs4 Bbs5 Bbs7 Bbs9 Bbx BC024978
BC025920 BC029722 BC034090 BC035044 BC049762 BC051142 BC106179 Bcan Bcap31 Bcar3 Bcas1 Bcas2 Bcas3 Bcat1 Bcat2 Bccip Bcdin3d Bckdha Bckdhb Bckdk Bcl10 Bcl11a Bcl11b Bcl2 Bcl2a1a
Bcl2a1b Bcl2a1c Bcl2a1d Bcl2l1 Bcl2l11 Bcl2l12 Bcl2l13 Bcl2l14 Bcl2l15 Bcl2l2 Bcl3 Bcl6 Bcl7a Bcl7b Bcl7c Bcl9 Bclaf1 Bclaf3 Bco2 Bcor Bcorl1 Bcs1l Bdh1 Bdh2 Bdp1
Bean1 Becn1 Bend3 Bend5 Bend6 Bet1 Bet1l Bex1 Bfar Bfsp1 Bfsp2 Bgn Bhlhb9 Bhlhe23 Bhlhe40 Bicc1 Bicd1 Bicd2 Bicdl1 Bicdl2 Bicra Bid Bin1 Bin2 Bin3
Birc2 Birc3 Birc5 Birc6 Bivm Blcap Blm Blmh Blnk Bloc1s1 Bloc1s2 Bloc1s3 Bloc1s4 Bloc1s5 Bloc1s6 Bltp1 Bltp3a Bltp3b Blvra Blvrb Blzf1 Bmal1 Bmf Bmi1 Bmp1
Bmp2k Bmp5 Bmp8a Bmp8b Bmpr1b Bmpr2 Bms1 Bmx Bmyc Bnc2 Bnip1 Bnip2 Bnip3 Bnip3l Bod1 Bod1l Bola1 Bola2 Bola3 Boll Bop1 Bora Borcs5 Borcs6 Borcs7
Borcs8 Bpgm Bphl Bpifa2 Bpifb4 Bpifc Bpnt1 Bptf Braf Brap Brat1 Brca1 Brca2 Brcc3 Brd1 Brd10 Brd2 Brd3 Brd4 Brd7 Brd8 Brd9 Brdt Brf1 Brf2
Bri3 Bri3bp Bricd5 Brinp3 Brip1 Brix1 Brk1 Brme1 Brms1 Brms1l Brox Brpf1 Brsk2 Brwd1 Brwd3 Bscl2 Bsdc1 Bsg Bsn Bspry Bst1 Bst2 Btaf1 Btbd1 Btbd10
Btbd16 Btbd17 Btbd18 Btbd19 Btbd2 Btbd3 Btbd6 Btbd7 Btbd8 Btbd9 Btc Btd Btf3 Btf3l4 Btg1 Btg2 Btg3 Btk Btla Btn1a1 Btnl10 Btnl6 Btnl9 Btrc Bub1
Bub1b Bub3 Bud13 Bud23 Bud31 Bysl Bzw1 Bzw2 C030005K15Rik C130050O18Rik C1d C1galt1 C1galt1c1 C1qa C1qb C1qbp C1qc C1ql1 C1ql3 C1qtnf1 C1qtnf12 C1qtnf3 C1qtnf6 C1ra C1rb
C1rl C1s1 C2 C2cd2 C2cd2l C2cd3 C2cd5 C3 C3ar1 C5ar1 C5ar2 C730034F03Rik C8g C9 Ca10 Ca11 Ca12 Ca13 Ca2 Ca4 Ca5b Ca6 Ca7 Ca8 Ca9
Caap1 Cab39 Cab39l Cabcoco1 Cabin1 Cables1 Cables2 Cabp5 Cabyr Cacfd1 Cacna1a Cacna1b Cacna1c Cacna1d Cacna1e Cacna1f Cacna1g Cacna1i Cacna1s Cacna2d2 Cacna2d4 Cacnb2 Cacnb3 Cacnb4 Cacng3
Cacng8 Cactin Cacul1 Cacybp Cad Cadm1 Cadm2 Cadm4 Cadps2 Cage1 Calb2 Calcoco1 Calcr Calcrl Calhm2 Calhm5 Calhm6 Calm1 Calm2 Calm3 Calml4 Calr Calr3 Calr4 Calu
Caly Camk1 Camk1d Camk2a Camk2b Camk2d Camk2g Camk2n2 Camkk2 Camkmt Camkv Caml Camsap1 Camsap2 Camta1 Camta2 Cand1 Cand2 Cant1 Canx Cap1 Capn1 Capn10 Capn15 Capn2
Capn3 Capn5 Capn7 Capns1 Caprin1 Caprin2 Capstert Capza1 Capza2 Capzb Card11 Card19 Card6 Card9 Carf Carhsp1 Carinh Carm1 Carmil1 Carnmt1 Cars1 Cars2 Casc3 Casd1 Cask
Caskin2 Casp1 Casp12 Casp2 Casp3 Casp4 Casp6 Casp7 Casp8 Casp8ap2 Casp9 Casq1 Cass4 Cast Castor1 Castor2 Cat Catip Catsper2 Catsperb Catsperd Catspere2 Catsperg1 Cav1 Cavin1
Cbarp Cbfa2t2 Cbfa2t3 Cbfb Cbl Cblb Cblc Cbll1 Cbln3 Cbr1 Cbr1b Cbr2 Cbr3 Cbr4 Cbs Cbx1 Cbx2 Cbx4 Cbx5 Cbx6 Cbx7 Cbx8 Cby1 Cby3 Cc2d1a
Cc2d1b Ccar1 Ccar2 Ccdc102a Ccdc107 Ccdc112 Ccdc116 Ccdc117 Ccdc12 Ccdc122 Ccdc124 Ccdc126 Ccdc127 Ccdc13 Ccdc134 Ccdc136 Ccdc137 Ccdc138 Ccdc141 Ccdc146 Ccdc148 Ccdc15 Ccdc150 Ccdc152 Ccdc157
Ccdc159 Ccdc162 Ccdc163 Ccdc167 Ccdc169 Ccdc17 Ccdc170 Ccdc171 Ccdc172 Ccdc174 Ccdc177 Ccdc18 Ccdc180 Ccdc181 Ccdc184 Ccdc186 Ccdc187 Ccdc188 Ccdc191 Ccdc192 Ccdc196 Ccdc202 Ccdc22 Ccdc25 Ccdc28a
Ccdc28b Ccdc30 Ccdc32 Ccdc33 Ccdc34 Ccdc38 Ccdc39 Ccdc40 Ccdc43 Ccdc47 Ccdc50 Ccdc51 Ccdc54 Ccdc57 Ccdc59 Ccdc6 Ccdc61 Ccdc62 Ccdc63 Ccdc66 Ccdc69 Ccdc70 Ccdc71 Ccdc71l Ccdc73
Ccdc74a Ccdc77 Ccdc78 Ccdc7a Ccdc7b Ccdc82 Ccdc83 Ccdc85b Ccdc85c Ccdc86 Ccdc87 Ccdc88a Ccdc88b Ccdc88c Ccdc89 Ccdc9 Ccdc90b Ccdc91 Ccdc92 Ccdc93 Ccdc97 Ccdc9b Cchcr1 Ccin Ccl12
Ccl17 Ccl2 Ccl22 Ccl24 Ccl25 Ccl26 Ccl3 Ccl4 Ccl6 Ccl7 Ccl8 Ccl9 Ccm2 Ccna2 Ccnb1 Ccnb2 Ccnc Ccnd1 Ccnd2 Ccnd3 Ccndbp1 Ccne1 Ccne2 Ccnf Ccng1
Ccng2 Ccnh Ccni Ccnj Ccnjl Ccnk Ccnl1 Ccnl2 Ccno Ccnq Ccnt1 Ccnt2 Ccny Ccnyl1 Ccp110 Ccpg1 Ccr1 Ccr2 Ccr3 Ccr4 Ccr5 Ccr6 Ccr7 Ccr8 Ccr9
Ccs Ccsap Ccser1 Ccser2 Cct2 Cct3 Cct4 Cct5 Cct6b Cct7 Cct8 Ccz1 Cd109 Cd14 Cd151 Cd163 Cd164 Cd164l2 Cd180 Cd1d1 Cd2 Cd200 Cd200l1 Cd200r1 Cd200r3
Cd200r4 Cd207 Cd209a Cd209c Cd209d Cd209e Cd22 Cd226 Cd244a Cd247 Cd24a Cd27 Cd274 Cd276 Cd28 Cd2ap Cd2bp2 Cd300a Cd300c Cd300c2 Cd300e Cd300lb Cd300ld Cd300ld3 Cd300lf
Cd302 Cd320 Cd33 Cd34 Cd36 Cd37 Cd3e Cd3g Cd4 Cd40 Cd44 Cd46 Cd47 Cd48 Cd5 Cd52 Cd53 Cd55b Cd5l Cd6 Cd63 Cd68 Cd69 Cd7 Cd72
Cd74 Cd79a Cd80 Cd81 Cd82 Cd83 Cd84 Cd86 Cd8a Cd8b1 Cd9 Cd93 Cd96 Cd99l2 Cda Cdadc1 Cdan1 Cdc123 Cdc14a Cdc14b Cdc16 Cdc20 Cdc20b Cdc23 Cdc25a
Cdc25b Cdc25c Cdc26 Cdc27 Cdc34 Cdc37 Cdc37l1 Cdc40 Cdc42 Cdc42bpa Cdc42bpb Cdc42bpg Cdc42ep2 Cdc42ep3 Cdc42ep4 Cdc42se1 Cdc42se2 Cdc50a Cdc5l Cdc6 Cdc7 Cdc73 Cdca2 Cdca3 Cdca4
Cdca5 Cdca7 Cdca7l Cdca8 Cdh1 Cdh10 Cdh13 Cdh17 Cdh2 Cdh23 Cdh24 Cdh3 Cdh8 Cdhr2 Cdhr3 Cdhr4 Cdin1 Cdip1 Cdipt Cdiptos Cdk1 Cdk10 Cdk11b Cdk12 Cdk13
Cdk14 Cdk16 Cdk17 Cdk18 Cdk19 Cdk2 Cdk20 Cdk2ap1 Cdk4 Cdk5 Cdk5r1 Cdk5rap1 Cdk5rap2 Cdk5rap3 Cdk6 Cdk7 Cdk8 Cdk9 Cdkal1 Cdkl1 Cdkl2 Cdkl3 Cdkl4 Cdkl5 Cdkn1a
Cdkn1b Cdkn1c Cdkn2a Cdkn2aip Cdkn2b Cdkn2c Cdkn2d Cdkn3 Cdnf Cdo1 Cdon Cdpf1 Cdr2 Cdr2l Cdrt4 Cds2 Cdt1 Cdv3 Cdyl Cdyl2 Ceacam18 Ceacam19 Ceacam20 Cebpa Cebpb
Cebpd Cebpe Cebpg Cebpz Cebpzos Cecr2 Cel Cela1 Cela2a Cela3b Celf1 Celf2 Celf5 Celf6 Celsr1 Celsr2 Celsr3 Cemip2 Cenatac Cenpa Cenpb Cenpc1 Cenpe Cenpf Cenph
Cenpi Cenpk Cenpl Cenpm Cenpn Cenpo Cenpp Cenpq Cenps Cenpt Cenpu Cenpv Cenpw Cenpx Cep104 Cep112 Cep120 Cep128 Cep131 Cep135 Cep152 Cep162 Cep164 Cep170 Cep19
Cep192 Cep20 Cep250 Cep290 Cep295 Cep295nl Cep350 Cep41 Cep44 Cep55 Cep57 Cep57l1 Cep63 Cep68 Cep70 Cep72 Cep76 Cep78 Cep83 Cep85 Cep89 Cep95 Cep97 Cept1 Cercam
Cerk Cerkl Cers2 Cers3 Cers4 Cers5 Cers6 Cert1 Ces1c Ces1d Ces2a Ces3b Ces5a Cetn2 Cetn3 Cetn4 Cfap100 Cfap119 Cfap126 Cfap144 Cfap184 Cfap20 Cfap206 Cfap20dc Cfap210
Cfap251 Cfap263 Cfap298 Cfap299 Cfap300 Cfap36 Cfap410 Cfap44 Cfap45 Cfap47 Cfap52 Cfap53 Cfap54 Cfap57 Cfap58 Cfap61 Cfap69 Cfap70 Cfap73 Cfap77 Cfap91 Cfap97 Cfap97d1 Cfap97d2 Cfb
Cfdp1 Cfh Cfi Cfl1 Cfl2 Cflar Cfp Cftr Cgas Cggbp1 Cgnl1 Cgref1 Cgrrf1 Ch25h Chac1 Chac2 Chad Chadl Chaf1a Chaf1b Champ1 Chchd1 Chchd2 Chchd2l2 Chchd3
Chchd4 Chchd5 Chchd6 Chchd7 Chd1 Chd1l Chd2 Chd3 Chd4 Chd6 Chd7 Chd8 Chd9 Chdh Chek1 Chek2 Cherp Chfr Chi3l1 Chia1 Chic2 Chid1 Chil3 Chil4 Chil5
Chil6 Chit1 Chka Chkb Chl1 Chm Chmp1a Chmp1b2 Chmp2a Chmp2b Chmp3 Chmp4b Chmp5 Chmp6 Chmp7 Chn1 Chn2 Chordc1 Chp1 Chpf Chpf2 Chpt1 Chrac1 Chrdl2 Chrm1
Chrna1 Chrna5 Chrna9 Chrnb1 Chrnb2 Chst10 Chst11 Chst12 Chst14 Chst15 Chst2 Chst3 Chst8 Chsy1 Chsy3 Chtf18 Chtf8 Chtop Chuk Churc1 Ciao1 Ciao2a Ciao2b Ciao3 Ciapin1
Ciart Cib1 Cibar1 Cic Cidea Cideb Cidec Ciita Cilk1 Cimap1c Cimap2 Cimap3 Cimip2b Cimip2c Cimip4 Cimip5 Cinp Cip2a Cipc Cirbp Ciroz Cirsr Cisd1 Cisd2 Cisd3
Cish Cit Cited2 Cited4 Ciz1 Ckap2 Ckap2l Ckap5 Ckb Cks1b Cks2 Clasp1 Clasp2 Clasrp Clba1 Clca1 Clca3a2 Clcc1 Clcf1 Clcn1 Clcn2 Clcn3 Clcn4 Clcn5 Clcn6
Clcn7 Cldn10 Cldn12 Cldn14 Cldn22 Cldn23 Cldn4 Cldn8 Cldnd1 Clec10a Clec12a Clec16a Clec18a Clec1a Clec1b Clec2d Clec2i Clec4a1 Clec4a2 Clec4a3 Clec4a4 Clec4b1 Clec4d Clec4e Clec4g
Clec4n Clec5a Clec7a Clhc1 Clic1 Clic4 Clic5 Clint1 Clip1 Clip2 Clip3 Clk1 Clk2 Clk3 Clk4 Cln3 Cln5 Cln6 Cln8 Clns1a Clock Clp1 Clpb Clpp Clptm1
Clptm1l Clpx Clrn2 Clrn3 Clspn Clstn3 Clta Cltb Cltc Cltrn Cluh Clvs1 Clybl Cma1 Cmah Cmas Cmc1 Cmc2 Cmc4 Cmip Cmklr1 Cmklr2 Cmpk1 Cmpk2 Cmss1
Cmtm2b Cmtm3 Cmtm6 Cmtm7 Cmtm8 Cmtr1 Cmtr2 CN725425 Cnbd1 Cnbd2 Cnbp Cndp2 Cnep1r1 Cnga1 Cnga3 Cnga4 Cngb1 Cnih1 Cnih3 Cnih4 Cnksr1 Cnksr3 Cnmd Cnn2 Cnn3
Cnnm2 Cnnm3 Cnnm4 Cnot1 Cnot10 Cnot11 Cnot12 Cnot2 Cnot3 Cnot4 Cnot6 Cnot6l Cnot7 Cnot8 Cnot9 Cnp Cnppd1 Cnpy1 Cnpy2 Cnpy3 Cnpy4 Cnr1 Cnr2 Cnrip1 Cnst
Cntd1 Cntf Cntln Cntn1 Cntn2 Cntn3 Cntn4 Cntn5 Cntnap2 Cntnap4 Cntnap5a Cntrl Cntrob Coa3 Coa4 Coa5 Coa6 Coa7 Coa8 Coasy Cobl Cobll1 Cog1 Cog2 Cog3
Cog4 Cog5 Cog6 Cog7 Cog8 Coil Col11a1 Col11a2 Col14a1 Col15a1 Col16a1 Col17a1 Col18a1 Col1a1 Col20a1 Col23a1 Col24a1 Col25a1 Col27a1 Col28a1 Col4a4 Col5a2 Col6a3 Col6a5 Col7a1
Col8a2 Col9a1 Colgalt1 Commd1 Commd10 Commd1b Commd2 Commd3 Commd4 Commd5 Commd6 Commd7 Commd8 Commd9 Comp Comt Comtd1 Cop1 Copa Copb1 Copb2 Cope Copg1 Copg2 Cops2
Cops3 Cops4 Cops5 Cops6 Cops7a Cops7b Cops8 Cops9 Copz1 Coq10b Coq2 Coq3 Coq4 Coq5 Coq6 Coq7 Coq8a Coq8b Coq9 Coro1a Coro1b Coro1c Coro2a Coro2b Coro6
Coro7 Cotl1 Cox10 Cox11 Cox14 Cox15 Cox16 Cox17 Cox18 Cox19 Cox20 Cox4i1 Cox4i2 Cox5a Cox5b Cox5b-ps Cox6a1 Cox6b1 Cox6b2 Cox6c Cox7a1 Cox7a2 Cox7a2l Cox7b Cox7c
Cox8a Cox8c Coxfa4 Coxfa4l3 Cp Cpa2 Cpa3 Cpap Cpb1 Cpb2 Cpd Cpeb1 Cpeb2 Cpeb3 Cpeb4 Cped1 Cplane1 Cplane2 Cplx3 Cpm Cpn2 Cpne1 Cpne2 Cpne3 Cpne4
Cpox Cpped1 Cpq Cpsf1 Cpsf2 Cpsf3 Cpsf4 Cpsf6 Cpsf7 Cpt1a Cpt1b Cpt1c Cpt2 Cptp Cpxm2 Cr1l Cr2 Crabp2 Cracd Cracr2a Cracr2b Cradd Cramp1 Crat Crb1
Crb2 Crbn Crcp Creb1 Creb3 Creb3l2 Creb3l3 Creb3l4 Creb5 Crebl2 Crebrf Crebzf Creg1 Creg2 Creld1 Creld2 Crem Crhbp Cript Cripto Crisp1 Crisp2 Crisp3 Crisp4 Crispld1
Crispld2 Crk Crkl Crlf2 Crlf3 Crls1 Crnkl1 Crocc Crocc2 Crot Crp Crppa Crtam Crtap Crtc1 Crtc2 Crtc3 Crxos Cry1 Cry2 Cryaa Cryba1 Cryba2 Crybb1 Crybg2
Crybg3 Cryga Crygb Crygf Crygn Cryl1 Cryz Cryzl1 Cs Csdc2 Csde1 Cse1l Csf1 Csf1r Csf2 Csf2ra Csf2rb Csf2rb2 Csf3r Csgalnact1 Csgalnact2 Csk Csmd2 Csmd3 Csn1s1
Csn1s2a Csn1s2b Csn2 Csn3 Csnk1a1 Csnk1d Csnk1e Csnk1g1 Csnk1g2 Csnk1g3 Csnk2a1 Csnk2a2 Csnk2b Cspg4b Cspg5 Cspp1 Csrnp1 Csrnp2 Csrnp3 Csrp1 Csrp2 Cst12 Cst3 Cst7 Csta1
Csta2 Cstad Cstb Cstdc2 Cstf1 Cstf2 Cstf2t Cstf3 Cstl1 Ct55 Ctbp1 Ctbp2 Ctbs Ctc1 Ctcf Ctdnep1 Ctdp1 Ctdsp1 Ctdsp2 Ctdspl2 Ctf1 Ctf2 Cth Ctif Ctla2a
Ctla2b Ctla4 Ctnna1 Ctnna2 Ctnna3 Ctnnal1 Ctnnb1 Ctnnbl1 Ctnnd1 Ctns Ctps1 Ctps2 Ctr9 Ctrc Ctrl Cts3 Ctsa Ctsb Ctsc Ctsd Ctse Ctsh Ctsj Ctsk Ctsl
Ctsll3 Ctsm Ctso Ctss Ctsw Ctsz Cttn Cttnbp2 Cttnbp2nl Ctu1 Ctu2 Ctxn2 Ctxnd2 Cubn Cuedc1 Cuedc2 Cul1 Cul2 Cul3 Cul4a Cul4b Cul5 Cul7 Cul9 Cuta
Cutc Cux1 Cwc15 Cwc22 Cwc25 Cwc27 Cwf19l1 Cwf19l2 Cx3cr1 Cxadr Cxcl1 Cxcl10 Cxcl11 Cxcl16 Cxcl2 Cxcl5 Cxcl9 Cxcr3 Cxcr4 Cxcr5 Cxcr6 Cxxc1 Cxxc4 Cxxc5 Cyb561
Cyb561a3 Cyb561d1 Cyb561d2 Cyb5a Cyb5b Cyb5d1 Cyb5d2 Cyb5r1 Cyb5r2 Cyb5r3 Cyb5r4 Cyb5rl Cyba Cybb Cybc1 Cyc1 Cycs Cyct Cyfip1 Cyfip2 Cyhr1 Cyld Cyp11a1 Cyp17a1 Cyp1b1
Cyp20a1 Cyp24a1 Cyp26a1 Cyp27a1 Cyp2ab1 Cyp2b10 Cyp2b23 Cyp2b9 Cyp2c38 Cyp2c39 Cyp2c54 Cyp2c65 Cyp2c67 Cyp2c69 Cyp2j11 Cyp2j6 Cyp2r1 Cyp2s1 Cyp2u1 Cyp2w1 Cyp39a1 Cyp46a1 Cyp4a30b Cyp4f13 Cyp4f16
Cyp4f17 Cyp4f18 Cyp4v3 Cyp51 Cyren Cyria Cyrib Cys1 Cysltr1 Cysltr2 Cystm1 Cyth1 Cyth2 Cyth3 Cyth4 Cytip Czib D130043K22Rik D16Ertd472e D2hgdh D3Ertd751e D430019H16Rik D430041D05Rik D5Ertd579e D630011A20Rik
D630036H23Rik D630039A03Rik D7Ertd443e D830039M14Rik D8Ertd738e D930020B18Rik D930048N14Rik Daam1 Dab1 Dab2 Dab2ip Dach2 Dact3 Dad1 Dag1 Dagla Daglb Dalrd3 Dand5 Dap Dap3 Dapk1 Dapk2 Dapk3 Dapl1
Dapp1 Dars1 Dars2 Daw1 Dazap1 Dazap2 Dbf4 Dbi Dbil5 Dbndd2 Dbnl Dbp Dbr1 Dbt Dbx1 Dbx2 Dcaf1 Dcaf10 Dcaf11 Dcaf12 Dcaf13 Dcaf15 Dcaf17 Dcaf4 Dcaf5
Dcaf6 Dcaf7 Dcaf8 Dcakd Dcbld2 Dcdc2b Dchs1 Dck Dclk1 Dclk2 Dclre1a Dclre1b Dclre1c Dcp1a Dcp1b Dcp2 Dcph1 Dcps Dcst1 Dcstamp Dctn1 Dctn2 Dctn3 Dctn4 Dctn5
Dctn6 Dctpp1 Dcun1d1 Dcun1d2 Dcun1d3 Dcun1d4 Dcun1d5 Dcxr Dda1 Ddah1 Ddah2 Ddb1 Ddb2 Ddc Ddhd1 Ddhd2 Ddi2 Ddias Ddit3 Ddit4 Ddit4l Ddn Ddost Ddr1 Ddr2
Ddrgk1 Ddt Ddx1 Ddx10 Ddx11 Ddx17 Ddx18 Ddx19a Ddx19b Ddx20 Ddx21 Ddx23 Ddx24 Ddx25 Ddx27 Ddx28 Ddx31 Ddx39a Ddx39b Ddx3x Ddx3y Ddx41 Ddx42 Ddx43 Ddx46
Ddx47 Ddx49 Ddx50 Ddx51 Ddx52 Ddx54 Ddx55 Ddx56 Ddx59 Ddx6 Ddx60 Deaf1 Decr1 Decr2 Dedd Dedd2 Def6 Def8 Defa29 Defb39 Defb40 Defb41 Defb42 Defb50 Degs1
Dek Dele1 Dennd10 Dennd11 Dennd1a Dennd1b Dennd1c Dennd2b Dennd2c Dennd2d Dennd3 Dennd4a Dennd4b Dennd4c Dennd5a Dennd6a Dennd6b Denr Depdc1a Depdc1b Depdc5 Depdc7 Depp1 Deptor Dera
Derl1 Derl3 Derpc Desi1 Desi2 Det1 Dexi Dffa Dffb Dgat1 Dgat2 Dgcr6 Dgka Dgkd Dgke Dgkg Dgkq Dgkz Dglucy Dguok Dhcr24 Dhcr7 Dhdds Dhdh Dhfr
Dhodh Dhps Dhrs1 Dhrs11 Dhrs13 Dhrs3 Dhrs4 Dhrs7 Dhrs7b Dhrs9 Dhtkd1 Dhx15 Dhx16 Dhx29 Dhx30 Dhx32 Dhx33 Dhx34 Dhx35 Dhx36 Dhx37 Dhx38 Dhx40 Dhx57 Dhx58
Dhx8 Dhx9 Diablo Diaph1 Diaph2 Diaph3 Dicer1 Dido1 Dimt1 Dio1 Dio2 Dip2a Dip2b Dipk1a Dipk2a Diras2 Dis3 Dis3l Dis3l2 Disc1 Disp1 Disp2 Dixdc1 Dkc1 Dkk4
Dlat Dlc1 Dld Dlec1 Dleu7 Dlg1 Dlg2 Dlgap1 Dlgap3 Dlgap4 Dlgap5 Dlk1 Dlk2 Dll1 Dll3 Dlst Dlx1 Dlx2 Dlx4 Dlx5 Dlx6 Dmac1 Dmac2 Dmac2l Dmap1
Dmd Dmkn Dmpk Dmrta2 Dmtf1 Dmwd Dmxl1 Dmxl2 Dna2 Dnaaf1 Dnaaf10 Dnaaf19 Dnaaf2 Dnaaf4 Dnaaf5 Dnah1 Dnah14 Dnah17 Dnah2 Dnah5 Dnah6 Dnah7a Dnah7c Dnah8 Dnah9
Dnai1 Dnai2 Dnai3 Dnai4 Dnai7 Dnaja1 Dnaja2 Dnaja3 Dnajb1 Dnajb11 Dnajb12 Dnajb13 Dnajb14 Dnajb2 Dnajb3 Dnajb4 Dnajb5 Dnajb6 Dnajb9 Dnajc1 Dnajc10 Dnajc11 Dnajc12 Dnajc13 Dnajc14
Dnajc15 Dnajc16 Dnajc17 Dnajc18 Dnajc19 Dnajc2 Dnajc21 Dnajc22 Dnajc24 Dnajc25 Dnajc27 Dnajc28 Dnajc3 Dnajc30 Dnajc4 Dnajc5 Dnajc5b Dnajc5g Dnajc6 Dnajc7 Dnajc8 Dnajc9 Dnal1 Dnal4 Dnali1
Dnase1l1 Dnase1l3 Dnase2a Dnd1 Dner Dnhd1 Dnlz Dnm1 Dnm1l Dnm2 Dnm3 Dnmbp Dnmt1 Dnmt3a Dnmt3b Dnmt3l Dnpep Dnph1 Dnttip1 Dnttip2 Dock1 Dock10 Dock11 Dock2 Dock3
Dock4 Dock5 Dock7 Dock8 Dock9 Dohh Dok2 Dok3 Dok6 Dolk Dolpp1 Donson Dop1a Dop1b Dot1l Dpagt1 Dpcd Dpep2 Dpep3 Dpf1 Dpf2 Dpf3 Dph1 Dph2 Dph3
Dph5 Dph6 Dph7 Dpm1 Dpm2 Dpm3 Dpp10 Dpp3 Dpp4 Dpp7 Dpp8 Dpp9 Dpy19l1 Dpy19l3 Dpy19l4 Dpy30 Dpyd Dpys Dpysl2 Dpysl3 Dpysl5 Dr1 Dram1 Dram2 Drap1
Drc1 Drc10 Drc11 Drc11l Drc12 Drc2 Drc3 Drc4 Drc5 Drc8 Drg1 Drg2 Drosha Dscc1 Dse Dsel Dsn1 Dspp Dst Dstn Dstyk Dtd1 Dtd2 Dthd1 Dtl
Dtnb Dtwd1 Dtwd2 Dtx1 Dtx2 Dtx3 Dtx3l Dtx4 Dtymk Duox2 Duoxa1 Duoxa2 Dus1l Dus2 Dus3l Dus4l Dusp1 Dusp10 Dusp11 Dusp12 Dusp13 Dusp14 Dusp15 Dusp16 Dusp18
Dusp19 Dusp2 Dusp22 Dusp23 Dusp26 Dusp28 Dusp3 Dusp4 Dusp5 Dusp6 Dusp7 Dusp8 Dut Dux Dvl1 Dvl2 Dvl3 Dxo Dydc1 Dym Dync1h1 Dync1i1 Dync1i2 Dync1li1 Dync1li2
Dync2h1 Dync2i1 Dync2li1 Dynll1 Dynlrb1 Dynlrb2 Dynlt1 Dynlt2b Dynlt3 Dynlt4 Dynlt5 Dyrk1a Dyrk1b Dyrk2 Dyrk3 Dyrk4 Dzank1 Dzip1 Dzip3 E030018B13Rik E030030I06Rik E130114P18Rik E130116L18Rik E130208F15Rik E230025N22Rik
E2f1 E2f2 E2f3 E2f4 E2f5 E2f6 E2f7 E2f8 E4f1 Eaf1 Eaf2 Eapp Ear14 Ear6 Ears2 Ebag9 Ebf1 Ebf2 Ebi3 Ebna1bp2 Ebp Ebpl Ecd Ece1 Ece2
Ech1 Echdc1 Echdc2 Echdc3 Echs1 Eci1 Eci2 Eci3 Ecm1 Ecm2 Ecpas Ecscr Ecsit Ect2 Ect2l Edar Edaradd Edc3 Edc4 Edem1 Edem2 Edem3 Edf1 Edn1 Ednrb
Edrf1 Eea1 Eed Eef1a1 Eef1a2 Eef1akmt1 Eef1akmt2 Eef1akmt3 Eef1akmt4 Eef1b2 Eef1d Eef1e1 Eef1g Eef2 Eef2k Eef2kmt Eefsec Eeig1 Eeig2 Eepd1 Efcab11 Efcab12 Efcab14 Efcab3 Efcab5
Efcab6 Efcab7 Efcab8 Efcab9 Efemp2 Efhb Efhd2 Efl1 Efna1 Efna4 Efna5 Efnb1 Efnb2 Efr3a Eftud2 Egf Egfem1 Egfl7 Egflam Egfr Egln1 Egln2 Egln3 Egr1 Egr2
Egr3 Ehbp1 Ehbp1l1 Ehd1 Ehd3 Ehd4 Ehmt1 Ehmt2 Ei24 Eid2 Eid2b Eif1 Eif1a Eif1ad Eif1ax Eif1b Eif2a Eif2ak1 Eif2ak2 Eif2ak3 Eif2ak4 Eif2b1 Eif2b2 Eif2b3 Eif2b4
Eif2b5 Eif2d Eif2s1 Eif2s2 Eif2s3x Eif2s3y Eif3a Eif3b Eif3c Eif3d Eif3e Eif3f Eif3g Eif3h Eif3i Eif3j1 Eif3k Eif3l Eif3m Eif4a1 Eif4a2 Eif4a3 Eif4b Eif4e Eif4e2

Transcription factor: Stat6 (signal transducer and activator of transcription 6)
